microRNA set: Herpud2
Species: Mus musculus
Database: miEAA, miRTarBase mature

microRNAs (6):
- mmu-miR-22-3p
- mmu-miR-3059-5p
- mmu-miR-340-5p
- mmu-miR-3964
- mmu-miR-511-5p
- mmu-miR-7a-5p
